# congenital myopathy 21

Organism: Mus musculus
Source: Alliance of Genome Resources disease annotations
Evidence codes: IEA electronic annotation

A congenital myopathy that is characterized by diaphragmatic weakness and spinal rigidity and that has material basis in homozygous mutation in the DNAJB4 gene on chromosome 1p31.

Associated genes (4):
- Dnajb1 (DnaJ heat shock protein family (Hsp40) member B1): implicated via orthology, IEA based on SIS1 (Sce)
- Dnajb13 (DnaJ heat shock protein family (Hsp40) member B13): implicated via orthology, IEA based on SIS1 (Sce)
- Dnajb4 (DnaJ heat shock protein family (Hsp40) member B4): implicated via orthology, IEA based on DNAJB4 (Hsa), SIS1 (Sce)
- Dnajb5 (DnaJ heat shock protein family (Hsp40) member B5): implicated via orthology, IEA based on SIS1 (Sce)

Identifier: DOID:0081353
Synonyms: CMYO21; CMYP21; congenital myopathy 21 with early respiratory failure
Parent terms: is a autosomal recessive disease; is a congenital myopathy; is a respiratory failure
